# TBX19 (T-box transcription factor 19)

Organism: Homo sapiens
Source: ChEA3 tissue library, prostate
Content: genes co-expressed with the factor in samples of this tissue

Co-expressed genes (300):
LINGO4, EFHB, TLR5, LENEP, AL365181.1, HAPLN2, RP11-458I7.1, MSTO2P, SLAMF8, RP11-101O6.2, SNHG28, SH2D1B, TMCO2, KRT17P5, CH17-270A2.2, C1orf56, RP11-759F5.1, KRT17P7, CXXC1P1, RP11-382D8.5, KCNK2, POU5F1P4, TSACC, SLAMF1, MAP10,
RP11-475E11.2, HCN3, CATSPERE, FMO3, RP11-456P18.2, UBE2D3P3, S100A3, C2CD4D, SH2D2A, AC242988.1, BNIPL, GJC2, TSNAX-DISC1, LYSMD1, RP11-235D19.2, UBE2L5, XCR1, FAM78B, THEM5, NLRP3, DBIL5P2, AL360294.1, TRIM46, AIM2, FOXI3,
RP11-175B9.3, FASLG, HSPD1P6, LRRC71, RP11-430H12.2, LAX1, RP11-597G23.1, RP11-216N14.5, RP4-728D4.3, TMEM81, HNRNPA1P59, CIART, CTSK, RP11-382D8.3, FCER1A, MPZ, SLC23A3, VRTN, SLIRP-OT1, RP11-428G5.7, RP11-488L18.3, RP11-175B9.2, RP5-849H19.2, H2BC20P, AC245100.1,
DCST1, LYG1, CTA-253N17.1, EIF2S2P5, CYCSP52, ASPRV1, ESPNL, KLHDC8A, LIPT1, OXER1, VWC2, LRRN2, CXCR2P1, CFAP45, RP11-694I15.7, CLEC4F, TIPE2, RP11-378J18.6, RFX8, PRR13P1, RPL23AP23, RP11-460G11.2, ARIH2OS, RP11-439E19.6, DUTP6,
M1AP, FCRLA, NONOP2, UCN, GCKR, TGIF2P1, CYCSP4, RPSAP18, FTOP1, RBM44, RP11-488L18.6, SEMA6C, RP11-46A10.8, RP11-585F1.6, RPL21P135, AQP10, RP4-593M8.1, RP11-291L19.1, TDRD10, LAMTOR5P1, FCRL6, CIDECP1, RP4-631H13.4, RP11-346I3.2, CCR3,
NYAP2, XXCOS-LUCA11.5, RIMKLBP2, ADCY10, GTSF1, PJVK, CLLU1, RP11-177B4.1, GRM6, HDAC1P2, RP11-82K18.2, VSTM1, VSIG8, AC243756.1, SLAMF6, RP11-29H23.7, CD247, PDCL3P6, GS1-304P7.2, RP11-216N14.7, MTMR11, VDAC1P4, RP1-206D15.5, C1orf54, RPSAP16,
CA14, RP11-296O14.2, ADGRF3, ZMYND10, RP1-21O18.3, RP11-565P22.6, TM4SF20, RP11-536L3.4, UBE2V2P4, FCGR1A, CTC-539A10.7, SYCP1, HOXD4, FABP2, HMGB3P9, KIF19, ECEL1, AXDND1, CHCHD4P5, PTPN7, FCRL3, AC093162.5, PEAR1, ANXA9, RP4-800M22.2,
BEST2, RP1-102G20.4, BANF1P4, KRT8P15, HSD17B7P1, EEF1A1P32, FCGR1BP, TMPRSS11B, RWDD3, VSX1, RP11-724O16.1, RP11-365O16.5, OR7E91P, NDUFAF4P3, MROH7-TTC4, HYAL1, NHLH1, ARPC3P2, RP11-483G21.3, RP11-484L7.1, AL513523.1, AL513523.2, BST1, SHE, ABCG5,
SDHDP6, PNPLA1, RGS18, CIMIP2C, TCF24, NLRC4, LDHAP2, METTL25B, AP000705.8, KCNJ9, ANKRD53, POMC, AL138479.3, MATN3, LIMS3, GNAT2, CRTC2, SLC27A3, ENPP6, RP4-597J3.1, RP11-173A6.2, PANO1, GPR55, FAHD2CP, OR2L2,
HMGN2P19, PYHIN1, AC097359.2, FCF1P7, FTH1P25, HOXD1, WASH4P, SNTN, VPS45, CIMIP5, SNORC, RP11-466F5.3, TNFAIP6, RP11-430C7.2, GAPDHP72, RPL39P6, VHLL, PDC, TMEM169, FBXO6, MEI1, GABRR1, ACTG1P9, RP11-201O14.1, MIOX,
CD160, RP11-111H13.1, SPATA46, ZC3H11B, RP11-569G9.7, C1orf146, S100A4, ST8SIA6, HECW2, RPL34P6, HORMAD1, RP11-763B22.3, TMEM17, CCRL2, MAP3K19, TACR1, CDK15, ICOS, MTND5P21, CTD-2547L16.3, AL049794.1, RP11-182I10.2, ANKRD45, RP11-565J7.1, OR3D1P,
CCR5, RP11-333E13.4, LGR6, RP11-362F19.2, AL365202.1, OR2L8, ZPBP2, OR2L6P, DNAAF6, DMRTC2, AC006461.2, SPMIP3, LCE5A, CDC42SE1, UBE2FP1, RPL5P4, RP11-134G8.6, HOXD3, RP5-1087E8.2, RP11-384B12.3, DPM3, OR2T32P, PADI4, AC105402.3, SLC22A14
